TFIIB-class transcription factor binding
Canis lupus familiaris, Gene Ontology annotations

Binding to a general RNA polymerase II transcription factor of the TFIIB class, one of the factors involved in formation of the preinitiation complex (PIC) by RNA polymerase II.

Identifier: GO:0001093
Parent terms: is a RNA polymerase II general transcription initiation factor binding
Aspect: molecular function
Evidence codes: IEA electronic annotation

Genes annotated directly (3):
- ESR1 (estrogen receptor 1): enables, IEA
- TBP (TATA-box binding protein): enables, IEA
- TCF4 (transcription factor 4): enables, IEA
